# Dasatinib

Organism: Homo sapiens
Source: Harmonizome dataset DrugBank Drug Targets
Set type: drug
Association: protein-drug associations by manual literature curation
Measurement: association by literature curation

Genes (14):
- ABCG2 (ATP binding cassette subfamily G member 2 (JR blood group))
- ABL1 (ABL proto-oncogene 1, non-receptor tyrosine kinase)
- ABL2 (ABL proto-oncogene 2, non-receptor tyrosine kinase)
- CYP1A1 (cytochrome P450 family 1 subfamily A member 1)
- CYP1B1 (cytochrome P450 family 1 subfamily B member 1)
- EPHA2 (EPH receptor A2)
- FMO3 (flavin containing dimethylaniline monoxygenase 3)
- FYN (FYN proto-oncogene, Src family tyrosine kinase)
- KIT (KIT proto-oncogene, receptor tyrosine kinase)
- LCK (LCK proto-oncogene, Src family tyrosine kinase)
- PDGFRB (platelet derived growth factor receptor beta)
- SRC (SRC proto-oncogene, non-receptor tyrosine kinase)
- STAT5B (signal transducer and activator of transcription 5B)
- YES1 (YES proto-oncogene 1, Src family tyrosine kinase)

Link: http://www.drugbank.ca/drugs/DB01254
